GO term: negative regulation of receptor clustering
Species: Homo sapiens
Database: Gene Ontology annotations
Description: Any process that stops, prevents or reduces the frequency, rate or extent of receptor clustering.
Identifier: GO:1903910
Synonyms: down regulation of receptor clustering; down-regulation of receptor clustering; downregulation of receptor clustering
Parent terms: is a regulation of receptor clustering; is a negative regulation of protein localization to membrane
Regulates: negatively regulates receptor clustering
Child terms with annotated genes: negative regulation of skeletal muscle acetylcholine-gated channel clustering (1)
Aspect: biological process
Evidence codes: IEA electronic annotation

Genes annotated directly (1):
- GRIPAP1 (GRIP1 associated protein 1): involved in, IEA

Further genes annotated to more specific terms (1):
- FZD9 (frizzled class receptor 9)
